Organism: Gallus gallus
Source: Gene Ontology annotations
Aspect: biological process
Evidence codes: IBA biological aspect of ancestor; IEA electronic annotation

Genes annotated directly (1):
- AP3D1 (adaptor related protein complex 3 delta 1 subunit): involved in, IBA; IEA

GO term: neurotransmitter receptor transport, postsynaptic endosome to lysosome
The directed movement of neurotransmitter receptor from the postsynaptic endosome in tranpsort vesicles to the lysosome for degradation.
Identifier: GO:0098943
Parent terms: is a intracellular protein transport; is a endosome to lysosome transport; is a protein localization to lysosome; is a establishment of protein localization to vacuole; is a neurotransmitter receptor transport
